GO term: glycerol biosynthetic process
Species: Candida dubliniensis CD36
Database: Gene Ontology annotations
Description: The chemical reactions and pathways resulting in the formation of glycerol, 1,2,3-propanetriol, a sweet, hygroscopic, viscous liquid, widely distributed in nature as a constituent of many lipids.
Identifier: GO:0006114
Synonyms: glycerol anabolism; glycerol biosynthesis; glycerol formation; glycerol synthesis
Parent terms: is a glycerol metabolic process; is a alditol biosynthetic process
Aspect: biological process
Evidence codes: IEA electronic annotation

Genes annotated directly (1):
- GPD1 (glycerol-3-phosphate dehydrogenase (NAD(+))): acts upstream of or within, IEA
